Organism: Homo sapiens
Source: TFLink, small-scale evidence

Targets (1):
- CDKN1B (cyclin dependent kinase inhibitor 1B): inferred by curator [TRRUST]; PMID 29087512, 23536577

Transcription factor: UTF1 (undifferentiated embryonic cell transcription factor 1)
